negative regulation of fatty acid metabolic process
Macaca mulatta, Gene Ontology annotations

Any process that stops, prevents, or reduces the frequency, rate or extent of the chemical reactions and pathways involving fatty acids.

Identifier: GO:0045922
Synonyms: down regulation of fatty acid metabolic process; down-regulation of fatty acid metabolic process; downregulation of fatty acid metabolic process; negative regulation of fatty acid metabolism
Parent terms: is a regulation of fatty acid metabolic process; is a negative regulation of lipid metabolic process; is a negative regulation of small molecule metabolic process
Regulates: negatively regulates fatty acid metabolic process
Child terms with annotated genes: negative regulation of fatty acid biosynthetic process (16); negative regulation of fatty acid oxidation (8)
Aspect: biological process
Evidence codes: IEA electronic annotation

Genes annotated directly (3):
- NCOR1 (nuclear receptor corepressor 1): involved in, IEA
- SLC22A13 (solute carrier family 22 member 13): involved in, IEA
- INS (insulin): involved in, IEA

Further genes annotated to more specific terms (23):
- APPL2 (adaptor protein, phosphotyrosine interacting with PH domain and leucine zipper 2)
- AKT1 (AKT serine/threonine kinase 1)
- COP1 (COP1 E3 ubiquitin ligase)
- SIRT4 (sirtuin 4)
- ERLIN2 (ER lipid raft associated 2)
- ACACB (acetyl-CoA carboxylase beta)
- ACADVL (acyl-CoA dehydrogenase very long chain)
- SOX9 (SRY-box transcription factor 9)
- PIBF1 (progesterone immunomodulatory binding factor 1)
- ETFBKMT (electron transfer flavoprotein subunit beta lysine methyltransferase)
- ERLIN1 (ER lipid raft associated 1)
- WDTC1 (WD and tetratricopeptide repeats 1)
- SIRT1 (sirtuin 1)
- KIF12 (kinesin family member 12)
- ANGPTL4 (angiopoietin like 4)
- DCAF5 (DDB1 and CUL4 associated factor 5)
- TRIB3 (tribbles pseudokinase 3)
- KLHL25 (kelch like family member 25)
- PLPBP (pyridoxal phosphate binding protein)
- PLIN5 (perilipin 5)
- BRCA1 (BRCA1 DNA repair associated)
- UBR4 (ubiquitin protein ligase E3 component n-recognin 4)
- APOC1 (apolipoprotein C1)
